GO Biological Process Annotations 2015
Organism: Homo sapiens
Source: Harmonizome

negative regulation of hair cycle: CDH3, NGFR, SMO, TRPV3
  Any process that stops, prevents, or reduces the frequency, rate or extent of the cyclical phases of growth (anagen), regression (catagen), quiescence (telogen), and shedding (exogen) in the life of a hair. (Gene Ontology, GO_0042636)
negative regulation of endoribonuclease activity: TMBIM6
  Any process that decreases the rate, frequency or extent of the catalysis of the hydrolysis of ester linkages within ribonucleic acid by creating internal breaks. (Gene Ontology, GO_0060702)
atrial cardiac muscle cell development: FHL2, NKX2-5, NKX2-6
  The process whose specific outcome is the progression of an atrial cardiac muscle cell over time, from its formation to the mature state. Cardiac muscle cells are striated muscle cells that are responsible for heart contraction. The atrium is the part of the heart that receives blood into the organ. (Gene Ontology, GO_0055014)
trail-activated apoptotic signaling pathway: CASP8, FADD, TNFRSF10A
  An extrinsic apoptotic signaling pathway initiated by the binding of the ligand TRAIL (tumor necrosis factor-related apoptosis-inducing ligand) to a death receptor on the cell surface. (Gene Ontology, GO_0036462)
regulation of antimicrobial peptide biosynthetic process: NOD2
  Any process that modulates the frequency, rate, or extent of antimicrobial peptide biosynthesis. (Gene Ontology, GO_0002805)
positive regulation of tooth mineralization: AMELX, TFAP2A, WNT6
  Any process that activates or increases the frequency, rate or extent of tooth mineralization, the deposition of calcium salts in tooth structures. (Gene Ontology, GO_0070172)
negative regulation of arginine catabolic process: ATP2B4
  Any process that stops, prevents or reduces the frequency, rate or extent of arginine catabolic process. (Gene Ontology, GO_1900082)
regulation of cd24 biosynthetic process: PLCB1
  Any process that modulates the frequency, rate or extent of CD24 biosynthetic process. (Gene Ontology, GO_2000559)
vitamin b6 metabolic process: AOX1, PDXK, PNPO, PSAT1
  The chemical reactions and pathways involving any of the vitamin B6 compounds: pyridoxal, pyridoxamine and pyridoxine and the active form, pyridoxal phosphate. (Gene Ontology, GO_0042816)
meiotic dna integrity checkpoint: HUS1, HUS1B, STRA8
  A meiotic cell cycle process that controls cell cycle progression in response to changes in DNA structure by monitoring the integrity of the DNA. The DNA integrity checkpoint begins with detection of DNA damage, defects in DNA structure or DNA replication, and ends with signal transduction. (Gene Ontology, GO_0044778)
negative regulation of megakaryocyte differentiation: CIB1, GABPA, PF4, PRMT1
  Any process that stops, prevents, or reduces the frequency, rate or extent of megakaryocyte differentiation. (Gene Ontology, GO_0045653)
positive regulation of catecholamine metabolic process: GPR37, HPRT1, MAOB, PARK7
  Any process that activates or increases the frequency, rate or extent of the chemical reactions and pathways involving catecholamine. (Gene Ontology, GO_0045915)
cellular response to cobalt ion: BNIP3, SERPINF1
  Any process that results in a change in state or activity of a cell (in terms of movement, secretion, enzyme production, gene expression, etc.) as a result of a cobalt ion stimulus. (Gene Ontology, GO_0071279)
negative regulation of aldosterone metabolic process: BMP2, BMP5, DKK3, REST
  Any process that stops, prevents, or reduces the frequency, rate or extent of the chemical reactions and pathways involving aldosterone. (Gene Ontology, GO_0032345)
melanin biosynthetic process from tyrosine: DCT, TYR
  The chemical reactions and pathways resulting in the formation of melanin from other compounds, including tyrosine. (Gene Ontology, GO_0006583)
negative regulation of phosphatidylcholine catabolic process: APOC1
  Any process that decreases the rate, frequency or extent of phosphatidylcholine catabolism. Phosphatidylcholine catabolic processes are the chemical reactions and pathways resulting in the breakdown of phosphatidylcholines, any of a class of glycerophospholipids in which the phosphatidyl group is esterified to the hydroxyl group of choline. (Gene Ontology, GO_0010900)
regulation of hydrogen peroxide biosynthetic process: MPV17L, ZNF205
  Any process that modulates the rate, frequency or extent of hydrogen peroxide biosynthesis. The chemical reactions and pathways resulting in the formation of hydrogen peroxide (H2O2), a potentially harmful byproduct of aerobic cellular respiration which can cause damage to DNA. (Gene Ontology, GO_0010728)
cell envelope organization: HRNR, TGM1, TGM3
  A process that is carried out at the cellular level which results in the assembly, arrangement of constituent parts, or disassembly of the cell envelope, everything external to, but not including, the cytoplasmic membrane of bacteria, encompassing the periplasmic space, cell wall, and outer membrane if present. (Gene Ontology, GO_0043163)
peripheral nervous system axon regeneration: APOA1, APOD, APOE, NEFL, TNC, TSPO
  The regrowth of axons outside the central nervous system (outside the brain and spinal cord) following an axonal injury. (Gene Ontology, GO_0014012)
negative regulation of cyclin catabolic process: ATRAID, DAB2IP, NELL1
  Any process that stops, prevents or reduces the frequency, rate or extent of cyclin catabolic process. (Gene Ontology, GO_2000599)
protein kinase d signaling: PRKD1, PRKD2
  A series of reactions, mediated by the intracellular serine/threonine kinase protein kinase D, which occurs as a result of a single trigger reaction or compound. (Gene Ontology, GO_0089700)
negative regulation of interferon-beta biosynthetic process: IRF3
  Any process that stops, prevents, or reduces the frequency, rate or extent of the chemical reactions and pathways resulting in the formation of interferon-beta. (Gene Ontology, GO_0045358)
cell-cell signaling involved in lung development: FGF10
  Any process that mediates the transfer of information from one cell to another and contributes to the progression of the lung, from its initial state to the mature structure. (Gene Ontology, GO_0060495)
positive regulation of mitochondrial dna replication: STOML2
  Any process that increases the rate, frequency or extent of the process in which new strands of DNA are synthesized in the mitochondrion. (Gene Ontology, GO_0090297)
negative regulation of interleukin-13 secretion: IFNA2, TNFRSF21
  Any process that stops, prevents or reduces the frequency, rate or extent of interleukin-13 secretion. (Gene Ontology, GO_2000666)
regulation of lamellipodium morphogenesis: ARHGEF7, CORO1B, KANK1, RREB1, VIL1
  Any process that modulates the frequency, rate or extent of lamellipodium morphogenesis. (Gene Ontology, GO_2000392)
regulation of aldosterone biosynthetic process: BMP2, BMP5, BMP6, DKK3, REST, WNT4
  Any process that modulates the frequency, rate or extent of the chemical reactions and pathways resulting in the formation of aldosterone. (Gene Ontology, GO_0032347)
histone h3-k9 acetylation: CRTC2, KAT2B
  The modification of histone H3 by the addition of an acetyl group to a lysine residue at position 9 of the histone. (Gene Ontology, GO_0043970)
negative regulation of protein homooligomerization: CLU, CRBN, PEX14, PEX5, SRC
  Any process that stops, prevents, or reduces the frequency, rate or extent of protein homooligomerization. (Gene Ontology, GO_0032463)
regulation of lysosomal lumen ph: CLN3, CLN5, CLN6, PPT1, TMEM165
  Any process that modulates the pH of the lysosomal lumen, measured by the concentration of the hydrogen ion. (Gene Ontology, GO_0035751)
